Organism: Danio rerio
Source: FishEnrichr library GO Biological Process GeneRIF Predicted zscore
Set type: genes predicted for the term from their co-expression with genes already linked to it

Genes (80):
meis3, gspt1l, dag1, sulf1, uhrf1, hmcn2, amotl2a, arf1, gpc4, wnt5b, pard6gb, ttk, smad5, epha4a, chd7, dlx5a, cad, col18a1a, col4a6, cdh2, cemip2, dvl2, ctbp1, prdm5, boc,
ryk, nolc1, lamb1a, hdac1, pcdh18b, chd8, fgfr1a, esco2, fzd7a, ssrp1a, gli2a, col1a1a, hcfc1a, lama1, yap1, plod1a, ephb4b, pcna, greb1, smarcc1a, gli2b, hapln1a, id1, col4a5, vangl2,
pbx4, prpf8, carm1, ncaph, smo, selenon, sec31a, frem3, wls, hoxd4a, rad21a, frem1b, dld, fbn3, fgfr2, cdon, sox11a, col2a1b, nucleolin, sae1, dla, mdka, ctnna1, ror2, ctnnb2,
ajuba, sox9a, igf2bp1, notch3, gli1

Gene set: embryonic cranial skeleton morphogenesis (GO:0048701)
